Organism: Mus musculus (genes given as human orthologs)
Source: Harmonizome dataset Allen Brain Atlas Adult Mouse Brain Tissue Gene Expression Profiles
Set type: tissue
Association: gene-tissue associations by differential expression of gene across tissues
Measurement: gene expression by in situ hybridization

High expression (484):
DDX21, TMEM234, TMEM150A, ANTXR2, SERPINE1, C2CD3, APOH, FRRS1, NUP42, KIF16B, G6PC2, TRAM1, MYO5C, SYDE1, NOX4, KRT79, IHH, MFNG, PSMB8, GYPC, AHNAK, LYZL4, CNTD1, TRAPPC6A, LRIG3,
KCNQ4, PIGN, MYH3, NOL12, PARP14, CDC25A, LYPD5, C14orf93, ITIH4, GCGR, AGXT, XAF1, AQP2, FAM167B, SCN3A, CD177, METTL4, AOAH, NSUN3, TAF3, UGT1A4, PLEK2, TSPO2, PLIN5, NKAIN4,
RNF183, FITM1, CCDC198, DMAP1, TSEN2, EMILIN1, GBP4, TMEM267, AAMDC, APLN, CTSE, SLC34A3, GIGYF2, AIFM1, TTC21B, RASIP1, SSTR5, UBE2C, SLC44A1, OLFML3, BCL2L15, ATP1B3, SERPINB1, UBL4B, ZFP36,
CD84, GATA3, ANKH, KCNK5, UBXN2A, PARP12, NCAPH, RBM46, SH3BP2, CERS2, RNASE6, RAB17, RTBDN, MOBP, TINAGL1, IAPP, SP110, MYO1C, ANKK1, RHOBTB1, OR13D1, CSAD, PHPT1, VTN, SLC22A6,
NUDT2, GIMAP6, TMEM242, ITFG1, MYO1F, MASP2, UBE3D, NFE2L3, SMIM3, TRMT44, COL13A1, TOP1MT, EVA1C, AWAT2, SDHA, FGFR2, PTHLH, LCK, CEP15, RRH, PPP1R14A, MTA3, ZNF595, UFM1, C2orf76,
ANPEP, RBM8A, BGN, PDCD2L, C9orf152, TUBA1B, STAT2, FERMT2, SPIDR, RBM48, PLAT, DSE, SUGT1, PRDX1, GPX4, ACSM2A, NFASC, TERF2IP, SLC46A3, PRPF8, NECAP2, GJD3, UPK1A, TCAF2, EIF4A1,
AEBP1, KLF15, HDDC3, EFEMP2, FHIP2A, ICAM2, TXK, MYLK, RCBTB1, KLRG2, SLC6A20, CYP1A2, LBH, ADORA3, ETAA1, SHARPIN, UPP1, EGFL8, EFEMP1, SBF1, RNASE4, VWF, B3GNT7, CRYBB1, TMEM150B,
SOCS4, LY6G5C, RMI1, CDK1, IL33R, PEDS1, RALGAPA2, MANSC4, TMEM213, MEGF6, C6orf47, ASGR2, LIPM, ATP1A2, IL1R2, PTGER4, S100A3, ECM1, YOD1, HYAL3, PTPN6, HSF5, TPRG1L, GTF2A2, LZTS2,
PLIN3, LAMA5, SARNP, SLC16A12, CST6, GSN, RND3, SELENOP, NDRG1, HSD17B2, PSAT1, TSPAN8, TESPA1, CLEC11A, CTNNAL1, RSBN1, SUPT5H, CNTNAP1, SF3B4, NKIRAS2, MYF6, UBE4A, CCN5, CAPN9, COLEC12,
ICOS, ILDR1, CRISPLD2, MND1, CAVIN3, MCOLN2, PFN4, P2RX3, GJC3, KMT2B, DTNB, NEK4, LDLRAD3, SCN5A, DCAF17, TMA16, VWA1, USP25, DLST, HEPH, OSR1, PTGDS, ANGPT2, FAM78A, SGK2,
SLC39A4, ARL14, SLC13A3, GPR68, TRPC7, INO80C, ANKRD16, AP4B1, OARD1, ZSWIM3, RSPO4, CYP2E1, WASHC3, ABCA2, DET1, OR51I1, MRC2, GLMN, ATP6V1B1, SNRNP25, LYG1, CSHL1, IMPA2, LPO, TMT1B,
COL1A2, GALK1, DNASE2, SCLY, KRTAP13-2, HACL2, RLBP1, ENTPD7, GSTM4, MAP7, HES6, TSLIG2, TMEM50B, FOXR2, CDC42EP5, TAS1R3, SLC7A2, ANGPTL2, NOL6, ANXA1, GLUL, MMP11, LPIN3, BMP5, MMP20,
E2F2, IGFBP3, ADAMTSL5, GARS1, FLYWCH2, SLC26A9, ACBD6, CFB, PLCXD3, MOCOS, ADHFE1, RALGDS, MAGEA10, PHLDB1, CYP20A1, NID1, FANCB, CNBD2, TNFRSF1A, PROC, SLC35D3, MARCHF3, ARL9, TAPBP, STX19,
LEMD2, ITM2A, MRGPRE, CHCHD1, TMEM82, ENPEP, CHRNA7, CARNS1, EIF3L, HMGCS2, MGAT3, CENPB, LSM2, CCSER2, CHST9, ITIH2, SBK3, NDE1, TTYH2, TAMM41, DNAJC18, PLAG1, PLA2R1, SDCBP2, PIGV,
ICAM4, TADA1, ZBTB12, DHTKD1, NOTCH2, PICALM, VANGL2, GNAS, BPIFC, PDE6D, NR6A1, PRDM9, TMEM101, LRRC19, RRN3, LITAF, EIF2B1, SLC7A6OS, EIF4G2, RPL24, APOA2, RGR, PADI2, OPN1SW, AK1,
CP, BRI3BP, MYDGF, PMP22, C2, UTP11, PNPLA3, GFAP, ENPP6, RETSAT, JMJD6, PDZK1, SLC38A11, EPS8L1, FTSJ1, FGL2, ST6GALNAC1, KRT7, UHRF1, ATP1A4, GSC, VPREB3, NOP53, REEP3, HSPB8,
DESI1, PKMYT1, GRK6, VWDE, FANCC, INTS1, MTRR, SDR16C5, GATA4, ANGPT1, DECR1, MECP2, ACTA2, STYK1, GPR39, D2HGDH, SSTR3, LONP2, P4HB, CWF19L2, IGSF3, UBD, S1PR2, EML4, EPPIN-WFDC6,
NGDN, CDH5, SPATA46, MYL9, HLA-DQA1, ITGB4, ARHGEF10, EIF4A2, COL1A1, WSCD1, OR4K2, DPPA4, RAB3GAP1, P2RY12, PCID2, GFPT2, MYLIP, ZMYM1, ADGRE5, REEP5, SLC67A2, SLC5A11, RPS20, TRABD, KMT2C,
BDKRB1, POLR3G, HIBCH, ATP1B2, C6orf141, CITED1, RPS6, SLC47A1, CDC42EP1, HMG20B, RAB3IL1, SKP1, ZNF48, GJB6, TCF7L1, SEPTIN14, MYOC, PHF12, SLC45A1, FOXH1, LMAN2, KASH5, TAF6L, BRIX1, GXYLT1,
PCOLCE2, AXDND1, RUFY1, CLIC4, SOX18, PLLP, SAT1, PCED1A, FLI1

Low expression (592):
ADGRF1 ZW10 GLT6D1 PTPRH RFX6 TRIP13 TMEM54 CRHR2 GPHA2 SYDE2 VRTN UBA1 SLCO1B3 NFYA NPC1L1 LEFTY2 MLIP PCDHB5 SEMA6C SYCE2 DTX2 PREX1 SLC30A7 PTBP2 MAP9
TBX6 WIF1 TMEM220 AQP1 ESYT3 TMEM266 SLC22A23 TRAF4 ADRA2B XRN1 ANKRD1 CD300LG USP12 GNG12 SIPA1L3 ALG6 POLQ ADGRF5 PHETA2 MGAM FOXN2 EXOSC1 SLC46A2 OS9 ABCC8
ADORA2A RNF186 UXT SNAPC2 GPR19 GALR2 CACTIN ZNF729 SMCO1 TEX28 S100A13 E2F5 UHRF2 CCDC27 AVPR1A KDM4D PCSK4 CHAF1B SLC35D1 ZNF579 SLC26A1 ABL2 GAS2L1 CIAO2A GAS2L3
CPSF6 KISS1R ZNF277 PPIL1 MYO1H GFER CEP70 GFRA3 REM1 RXFP1 GPR62 GABPA CCDC180 CBFB SYNPO ZBTB2 RHOF CFAP65 FAM229B ZNF667 VIPR1 ACRV1 MIER2 REST CPSF4
SOCS3 FABP1 RBM15 ZFX ATOH8 CXCL2 WNT7A ZNF428 LINGO2 RIN3 AGR2 MS4A13 FAM124A PKHD1L1 CXorf65 LYPD3 TAF5L RRM2 ZC2HC1B PLAUR ZNF175 BRD10 SLC23A3 FAM217B ZNF341
SARAF TCF20 PIK3CG OMD CRMP1 GPR142 NDUFA7 GDF5 BPNT1 GPRIN3 BBS1 DPY19L1 DYNLT5 MFSD12 APOA5 GALNT7 LDLRAD4 CCDC134 BRIP1 SLC15A4 RBBP9 MSH6 MLANA XKR9 TTLL9
OTOF OPN4 TMEM44 CRADD CLRN3 IL6 PKD2L2 TIGD4 C9orf40 CLEC16A TECTA ROS1 MEIG1 LYPD4 PLIN1 MYO9B PCDH8 INHBA MALL EPHA6 TAS2R10 IGLON5 MYCBP SLC24A4 FDXR
NALCN DUSP9 DNTTIP2 ACTR1B CNTLN SLCO6A1 MED10 TMEM40 OTOA GRIP1 GRM2 TMC4 TRUB1 MTMR3 APH1A CASP6 RAMP1 CIB4 GPKOW ZNF142 TRPM5 PCDHGB6 SPAG6 CTDP1 OIT3
PPP1R2 ZNF628 LRRC8D WNT3 GPR55 GNAI3 CSPP1 SPOCK3 DCTN4 PM20D2 AWAT1 IL36A ALG10 DPEP2 TRIM8 NCAPG2 HNF1A GPR22 RAB12 CCER1 DNAJB9 IL6R PAX4 SLC25A43 MRPL57
HSD17B14 CYB5R4 PRKCE ACAP2 CHRNA1 ATRIP KDM5D COP1 MYLK3 RASA2 CCDC117 ZNF286A ZNF518A ZP3 RABGAP1 RTL5 METTL9 LYPD8 FOXG1 MSL3 LHFPL1 FZD6 PCDHA1 FILIP1 POU5F1
KIF11 SNX9 ZNF524 DNAH8 PSME3IP1 CHRNB3 CD300LF ZMYND15 MACO1 QTRT1 PIGK PEAK1 SEZ6L APOA1 CLK2 PON3 MRTFA GABRG3 ERICH3 ATP2B1 GPR33 IZUMO1R SPATA31G1 IMMP2L MTCH1
BBX CLEC7A ABHD12B AGMO ABHD14A TOP2B DOCK7 SERPINA11 POU5F2 DNAH9 TPM3 AJAP1 RNF7 PEX7 RFX3 DUSP14 OOEP OSTN TRIM11 GPAT3 PTPN5 IL21R CCND1 ACVR1C NBEA
RBM44 GRB2 MMD2 SCAP TMEM237 QSOX2 ALDH1A3 DRC10 TRAPPC3L EIF2S1 EGR3 CNST UGT2A2 C22orf23 UTP14C GUCY1B1 SDHB PCDHGB7 HNRNPC TYSND1 HMBS TBC1D32 C12orf56 MEIOC RPS6KA2
SHPK SYN2 TTC29 PAK5 IBA57 TRAIP EID2B C14orf180 MAP3K12 VPS29 MAPK1IP1L TFR2 SAMD12 TLX2 CEBPA PEX11B KLHL29 ATG16L1 HAUS6 MIXL1 GRK1 BCL10 TMEM68 RRAS CIB1
TMA7 CD80 CIMAP1D PRPF4 PIERCE1 RPL30 WDCP SPACA1 OR56A3 KLHL34 NEIL2 PPID ATG12 CEBPE IPO5 FBXL7 NXPE4 MRPS25 RECQL4 ENTPD8 LACC1 TLR9 PDE8A SSPN UTP18
IL2RA TBC1D19 SLURP1 CPNE8 GPRC5A LIN9 ASCL2 LEMD3 KCNE3 CCDC57 KCNA4 DNAJC17 TMED1 RIBC2 SYCP3 TNRC6C PGLYRP3 NOP58 SF3B1 TMEM62 SMG8 NAGK BCL3 FAM117B CHMP1B
GPR179 MYBL1 ANKS3 LIN52 LMBRD2 RB1 HMMR PALMD ADAM17 ZNF560 NUMBL E2F7 DYM SEC61B CCNC SELP BMP3 TOR2A UBE2D1 HEY1 SUSD4 ING2 LIG4 IL20RB AP1G1
LOC100506944 TPMT GOT1L1 PTPRG CLINT1 GTPBP1 SLC25A29 STX11 EME1 CADM2 ARPC5 MORC3 SH3RF1 FLRT1 GPR35 MORN1 CEACAM1 TMEM151A AASS ZC3H12B KANK1 EHMT1 MICOS10 RAB20 STX3
SLC12A1 SLC10A1 CNTNAP3 BICC1 ZNF512B MFSD1 NPY GNPNAT1 GPR176 MINDY1 PRRX1 ADGRG4 FAM227A AICDA TRIM40 C10orf71 OR4M1 DUSP4 ATP5MC1 ADGRV1 ATP5MF-PTCD1 VPS4B ADAMTS8 ST8SIA4 AVL9
CLEC10A TRAPPC11 RHBDF1 RPRD1A FNIP2 JPT1 LGALS12 ZNF25 TSSC4 R3HDM4 FOXA3 RALGPS1 AHCTF1 C1QTNF6 AVP TAAR5 PLPPR4 AP4M1 MID1 THOC5 ZFR2 ZDHHC17 CPA5 SMIM5 AARD
DEDD TAF9B EFHC2 NR2C2 RHAG POLA2 SOX11 AKNAD1 SLC17A4 TNNT2 EBF2 SEMA3C RBFOX2 SENP8 FUBP3 DNAAF6 NGRN LSM10 DEFB116 OR4C45 ZNF799 CYB561D1 CDK10 NR2E1 C1S
RGS18 TRPM1 RHBG GPR61 PCSK5 CDON MARCO CD300C CLOCK RHBDL3 PHRF1 CDK5RAP1 CLPX SPOUT1 ANKRD46 RCVRN TUBGCP6 TAF1 MYL1 GC CCDC34 PSMD8 CABLES1 XKR5 PJA1
SLC24A5 REV3L PTPRT NRG3 SPIN4 ALAS2 COX18 CCDC175 BSX KISS1 ZNF488 FAM216A ALDH1B1 HNRNPUL2 CORT GALNT4 BYSL PLA2G12A PAFAH1B3 TLE2 PCDHA5 MSGN1 FBXL19 LRCH2 DLG5
TMEM273 PTPRJ SRP68 RMDN1 VPS51 WDR17 ZDHHC2 EVI5 COPZ1 SPRED2 SLA2 WFIKKN1 SYNJ2BP NDUFB10 TRARG1 IFT22 TEDDM1

Gene set: Nucleus of the lateral lemniscus, ventral part
